Organism: Homo sapiens
Source: Enrichr library ARCHS4 TFs Coexp
Set type: genes whose expression correlates most with the named gene across public RNA-seq samples
Resource: http://amp.pharm.mssm.edu/archs4

Genes (299):
SGTA, EIF6, GSTO1, AP1S1, SNRPB, NAXE, ADRM1, NME4, EIF3B, MCRS1, MLST8, CD320, CCDC124, PTBP1, YIF1B, SLC25A10, MYBL2, RRP9, YIF1A, GAPDH, SRM, NAA10, TBL3, SNX17, NPM3,
RPS2P5, TMEM161A, TNFRSF12A, PPP1CA, SLC39A1, CDC37, TELO2, NDUFS6, BCAP31, MRPS24, MBD3, BCAT2, OAZ1, BCKDK, RPL29, GPX4, MRPS34, PHB2, DYNC2I2, EIF4EBP1, MRPS2, UQCRC1, NUDC, MRPL41, KEAP1,
CYC1, GFUS, LSM4, APRT, NUBP2, BABAM1, WDR5, IPO4, TSR3, RALY, TOMM40, NOC2L, AURKAIP1, SLC4A2, TTLL12, PFN1, TK1, PHB1, STRA13, MYDGF, CTU2, PIGT, CCT5, NCLN, CLPP,
TMUB1, YKT6, TMEM147, RAC3, ELOVL1, EIF3G, SENP3, TARBP2, ARF5, PTPA, MTX1, ATAD3A, SLC25A6, PSMC3, EIF5A, EXOSC4, MRTO4, ZDHHC12, NDUFB7, TKT, AP2M1, RANBP1, H2AX, LMAN2, KLHDC3,
BSG, UBA1, KIF22, PUF60, MAZ, TRAF7, PTGES2, POLD2, TUBG1, GUK1, CCDC86, BAK1, VCP, FEN1, RBM42, DPM2, GNB2, RFC2, NME3, TUBB4B, DDX54, WDR18, UBE2M, CORO1B, EMD,
GRWD1, RPS10, STIP1, ECHS1, IFRD2, WDR46, TMEM250, STUB1, MRPL23, ADISSP, PRMT5, DCXR, AP2S1, LAGE3, PPP1R14B, PRPF31, PES1, RPL8, JOSD2, POLR2E, SZRD1, POLRMT, TRMT61A, PSMD2, METTL26,
PMPCA, MDH2, GFER, RNH1, BRMS1, MLF2, NME1-NME2, LYPLA2, TMED9, CLTB, PPP5C, CDC20, REEP4, MPG, CDCA4, GALK1, CDT1, PRELID1, HSPBP1, SEC13, COMTD1, AKT1S1, CHLSN, PRMT1, SMARCB1,
GPS1, DDT, MYBBP1A, CCDC85B, RRP1, ARHGDIA, TUFM, DGCR6L, BOP1, IRAK1, RAB1B, PYCR1, EDF1, COASY, THAP7, MRPL37, XRCC6, ALYREF, FADD, DDOST, FARSA, IRF2BP1, SMARCD2, PGAM1, CCT3,
AIP, SAE1, PPAN, KLF16, NACC1, THOP1, ARF1, IMPDH2, SLC1A5, HMG20B, RPUSD1, XAB2, ARL6IP4, NME2, DUS3L, SNX8, BAX, STOML2, PA2G4, DPP7, PKMYT1, TFPT, AAMP, ARFGAP1, RPL18,
USP5, YDJC, TRAP1, PSMD8, U2AF2, TRIM28, PSMD3, UBE2S, POLDIP2, MRPL4, ALDOA, DDX56, UBL4A, MRPL11, PPP4C, SCO2, NDUFB10, COPE, SIVA1, ISOC2, AHCY, CFL1, C1QBP, EIF4A3, NELFB,
POLD1, CHTF8, CLTA, CCT7, ARMC6, PSMD4, SSNA1, HSD17B10, THOC6, VARS1, RECQL4, MAD2L2, FASTK, NDUFV1, SLC25A11, GADD45GIP1, PPIA, SLC52A2, EBNA1BP2, SF3B4, PSMG1, MRPL38, PSMA7, RRP7A, SCAND1,
TRIP6, RNPS1, POP7, SLC25A1, CHCHD2, RPS19BP1, PFDN6, MCM2, MRPS12, SNRPA, NHP2, PSMB7, FAM50A, PRPF19, FAM174C, RHOT2, TSSC4, ATP5F1B, FPGS, DRAP1, NDUFS8, SLC33A2, CSNK2B, GET3

Gene set: MRPL28 human tf ARCHS4 coexpression
